# TAF8

Organism: Homo sapiens
Source: Enrichr library BioPlex 2017
Set type: proteins that physically interact with the named protein or belong to its complex
Resource: http://bioplex.hms.harvard.edu/

Genes (18):
- TAF9B (TATA-box binding protein associated factor 9b)
- TAF7 (TATA-box binding protein associated factor 7)
- TAF9 (TATA-box binding protein associated factor 9)
- TAF5 (TATA-box binding protein associated factor 5)
- TAF7L (TATA-box binding protein associated factor 7 like)
- TAF13 (TATA-box binding protein associated factor 13)
- TAF12 (TATA-box binding protein associated factor 12)
- TAF10 (TATA-box binding protein associated factor 10)
- TAF4B (TATA-box binding protein associated factor 4b)
- TTC29 (tetratricopeptide repeat domain 29)
- PLK2 (polo like kinase 2)
- TAF4 (TATA-box binding protein associated factor 4)
- DSCC1 (DNA replication and sister chromatid cohesion 1)
- TAF2 (TATA-box binding protein associated factor 2)
- TAF6 (TATA-box binding protein associated factor 6)
- TAF1 (TATA-box binding protein associated factor 1)
- TAF3 (TATA-box binding protein associated factor 3)
- TAF11 (TATA-box binding protein associated factor 11)
